Organism: Homo sapiens
Source: Enrichr library PFOCR Pathways 2023
Set type: genes read from a pathway figure of a published paper
Resource: https://pfocr.wikipathways.org/

Genes (9):
BCR, TLR4, ITGB2, KITLG, CDC37, SYK, TLR2, PTEN, CD19

Gene set: PMC4524600 F5
Study: PMC4524600
